HSNR(WBbt:0004757)
Caenorhabditis elegans, WormEnrichr library Anatomic Associations WormBase 2018

Set type: genes associated with an anatomical structure

Genes (110):
- aak-2 (5'-AMP-activated protein kinase catalytic subunit alpha-2)
- abts-1 (Anion exchange protein)
- acr-14 (AcetylCholine Receptor)
- ags-3 (Activator of G protein signaling;TPR_REGION domain-containing protein;Tetratricopeptide repeat protein 28)
- aho-3 (Alpha/beta hydrolase domain-containing protein aho-3)
- amx-2 (monoamine oxidase)
- ari-1.1 (E3 ubiquitin-protein ligase ari-1.1)
- arr-1 (Beta-arrestin arr-1)
- arrd-17 (Arrestin domain-containing protein 17)
- bas-1 (Aromatic-L-amino-acid decarboxylase)
- baz-2 (Bromodomain adjacent to zinc finger domain protein 2)
- cam-1 (Tyrosine-protein kinase receptor cam-1)
- cat-1 (Major facilitator superfamily (MFS) profile domain-containing protein)
- cca-1 (Voltage-dependent T-type calcium channel subunit alpha)
- cdh-3 (Cadherin-3)
- ceh-13 (Homeobox protein ceh-13)
- ceh-20 (Homeobox protein ceh-20)
- clh-3 (Chloride channel protein;Chloride channel protein clh-3)
- dhc-3 (Dynein Heavy Chain)
- dsh-1 (DiSHevelled related)
- eat-16 (RGS domain-containing protein;Regulator of G-protein signaling 7)
- ebax-1 (SWIM-type domain-containing protein)
- eel-1 (HECT-type E3 ubiquitin transferase)
- egl-1 (Programmed cell death activator egl-1)
- egl-21 (Carboxypeptidase E)
- egl-43 (Zinc finger protein egl-43)
- egl-44 (TEA domain-containing protein;Transcription enhancer factor-like protein egl-44)
- egl-46 (Transcription factor egl-46)
- egl-47 (putative G-protein coupled receptor egl-47)
- egl-5 (Homeobox protein egl-5)
- egl-6 (G-protein coupled receptors family 1 profile domain-containing protein)
- elpc-1 (Elongator complex protein 1)
- elpc-3 (Elongator complex protein 3)
- eor-2 (EOR-2)
- flp-19 (WANQVRF-amide)
- fmi-1 (Cadherin EGF LAG seven-pass G-type receptor fmi-1)
- fntb-1 (Protein farnesyltransferase subunit beta)
- gar-2 (G-protein coupled receptors family 1 profile domain-containing protein;Muscarinic acetylcholine receptor gar-2)
- gbas-1 (G-protein alpha subunit activating protein gbas-1)
- gei-8 (Nuclear receptor corepressor 1)
- goa-1 (Guanine nucleotide-binding protein G(o) subunit alpha)
- grk-2 (G protein-coupled receptor kinase 2)
- gsa-1 (Guanine nucleotide-binding protein G(s) subunit alpha)
- hlh-14 (Helix-loop-helix protein 14)
- hlh-3 (Helix-loop-helix protein 3)
- ida-1 (Receptor-type tyrosine-protein phosphatase-like ida-1)
- ife-4 (Eukaryotic translation initiation factor 4E-4)
- ins-18 (INSulin related)
- inx-3 (Innexin-3)
- inx-7 (Innexin;Innexin-7)
- irk-1 (Inward rectifier potassium channel irk-1)
- kal-1 (WAP-type 'four-disulfide core)
- kcc-2 (K+/Cl-Cotransporter)
- kin-20 (Casein kinase I isoform delta)
- lgc-53 (Neur_chan_memb domain-containing protein)
- lgc-55 (Ligand-Gated ion Channel)
- lgc-58 (Ligand-Gated ion Channel)
- lin-14 (Protein lin-14)
- lin-2 (Protein lin-2)
- lin-39 (Homeobox protein lin-39)
- lin-4 (ncRNA)
- mab-23 (DM domain-containing protein mab-23)
- madd-2 (E3 ubiquitin-protein ligase TRIM9)
- mau-2 (Maternal uncoordinated protein 2)
- mec-6 (Mechanosensory abnormality protein 6)
- mig-10 (Abnormal cell migration protein 10)
- mig-2 (Ras-related C3 botulinum toxin substrate 1;Signal recognition particle protein)
- mom-2 (Protein mom-2)
- mpz-1 (PDZ domain-containing protein)
- nck-1 (NCK (Non-Catalytic region of tyrosine Kinase) adaptor protein family)
- nhr-62 (NR LBD domain-containing protein;Nuclear hormone receptor family member nhr-62)
- nhx-5 (Sodium/hydrogen exchanger)
- nid-1 (Nidogen)
- nlg-1 (Carboxylesterase type B domain-containing protein;Neuroligin-1)
- nlp-1 (Neuropeptide-like protein 1)
- nlp-15 (Neuropeptide-Like Protein)
- nlp-3 (Neuropeptide-Like Protein)
- nra-4 (Nicotinic receptor-associated protein 4)
- plr-1 (putative E3 ubiquitin-protein ligase plr-1)
- prkl-1 (LIM zinc-binding domain-containing protein)
- ptps-1 (Putative 6-pyruvoyl tetrahydrobiopterin synthase)
- puf-9 (PUM-HD domain-containing protein)
- pxf-1 (Rap guanine nucleotide exchange factor;Rap guanine nucleotide exchange factor 2)
- rep-1 (Rab proteins geranylgeranyltransferase component A 1)
- ret-1 (Reticulon-like protein)
- rig-6 (Contactin rig-6)
- rsbp-1 (Abi_C domain-containing protein)
- sdn-1 (Syndecan;putative syndecan)
- sel-10 (F-box/WD repeat-containing protein sel-10)
- sem-4 (Spalt-like protein sem-4)
- syg-1 (Ig-like domain-containing protein;Synaptogenesis protein syg-1)
- tba-6 (Tubulin alpha chain)
- tbb-4 (Tubulin beta-4 chain)
- ten-1 (EGF-like domain-containing protein;Teneurin-1;Tox-GHH domain-containing protein)
- top-1 (DNA topoisomerase 1)
- tph-1 (Biopterin-dependent aromatic amino acid hydroxylase family profile domain-containing protein)
- ulp-4 (Ubiquitin-like protease 4)
- unc-103 (Cyclic nucleotide-binding domain-containing protein;Potassium voltage-gated channel unc-103)
- unc-14 (RUN domain-containing protein)
- unc-17 (Vesicular acetylcholine transporter unc-17)
- unc-2 (Voltage-dependent calcium channel type A subunit alpha-1)
- unc-51 (Serine/threonine-protein kinase unc-51)
- unc-53 (Adapter protein unc-53;Calponin-homology (CH) domain-containing protein)
- unc-69 (Short coiled-coil protein;Short coiled-coil protein homolog)
- unc-73 (CRAL-TRIO domain-containing protein;DH domain-containing protein;Rho guanine nucleotide exchange factor 26;Triple functional domain protein)
- unc-76 (MitMem_reg domain-containing protein;UNC-76)
- unc-77 (Sodium leak channel NALCN)
- unc-86 (Transcription factor unc-86)
- unc-9 (Innexin;Innexin unc-9)
- vang-1 (Vang-like protein)
